erythrocyte homeostasis
Danio rerio, Gene Ontology annotations

Any process of regulating the production and elimination of erythrocytes within an organism.

Identifier: GO:0034101
Synonyms: RBC homeostasis; red blood cell homeostasis
Parent terms: is a myeloid cell homeostasis
Child terms with annotated genes: erythrocyte differentiation (83)
Aspect: biological process
Evidence codes: IMP mutant phenotype

Genes annotated directly (1):
- piezo1 (piezo type mechanosensitive ion channel component 1 (Er blood group)): acts upstream of or within, IMP PMID:23872304

Further genes annotated to more specific terms (83):
- kdm6bb (lysine demethylase 6B b)
- abcb10 (ATP binding cassette subfamily B member 10)
- ism1 (isthmin 1)
- hbba2 (hemoglobin, beta adult 2)
- arhgef12a (Rho guanine nucleotide exchange factor 12a)
- dok2 (docking protein 2)
- tp53 (tumor protein p53)
- bdh2 (3-hydroxybutyrate dehydrogenase 2)
- akap10 (A-kinase anchoring protein 10)
- si:ch1073-75o15.3 (si:ch1073-75o15.3)
- klf6a (KLF transcription factor 6a)
- mms22l (MMS22-like, DNA repair protein)
- egln1b (egl-9 family hypoxia inducible factor 1b)
- phf8 (PHD finger protein 8)
- prdm15 (PR domain containing 15)
- pdcd2 (programmed cell death 2)
- elavl1a (ELAV like RNA binding protein 1a)
- smim1 (small integral membrane protein 1)
- melk (maternal embryonic leucine zipper kinase)
- ddx41 (DEAD-box helicase 41)
- rasa3 (RAS p21 protein activator 3)
- prdm12b (PR domain containing 12b)
- ufl1 (UFM1-specific ligase 1)
- epb41b (erythrocyte membrane protein band 4.1b)
- rps15a (ribosomal protein S15a)
- vap (vascular associated protein)
- stat5a (signal transducer and activator of transcription 5a)
- numbl (NUMB like endocytic adaptor protein)
- hif1al (hypoxia inducible factor 1 subunit alpha, like)
- hscb (HscB mitochondrial iron-sulfur cluster cochaperone)
- trim33 (tripartite motif containing 33)
- sptb (spectrin, beta, erythrocytic)
- slc40a1 (solute carrier family 40 member 1)
- flvcr1 (FLVCR choline and heme transporter 1)
- csnk2b (casein kinase 2, beta polypeptide)
- mims2 (mitochondrial inner membrane structural 2)
- ash2l (ash2 like, histone lysine methyltransferase complex subunit)
- cdin1 (CDAN1 interacting nuclease 1)
- ncoa4 (nuclear receptor coactivator 4)
- kmt2a (lysine methyltransferase 2A)
- ptpn9a (protein tyrosine phosphatase non-receptor type 9a)
- spi1b (Spi-1 proto-oncogene b)
- cdc73 (cell division cycle 73, Paf1/RNA polymerase II complex component, homolog (S. cerevisiae))
- actr2b (actin related protein 2b)
- atp5if1a (ATP synthase inhibitory factor subunit 1a)
- atp5if1b (ATP synthase inhibitory factor subunit 1b)
- cdan1 (codanin 1)
- adnpb (activity dependent neuroprotector homeobox b)
- epoa (erythropoietin a)
- rpl27 (ribosomal protein L27)
- rbpms (RNA binding protein, mRNA processing factor)
- lmo2 (LIM domain only 2 (rhombotin-like 1))
- rpl35 (ribosomal protein L35)
- dock4a (dedicator of cytokinesis 4a)
- alas2 (5'-aminolevulinate synthase 2)
- slc25a38a (solute carrier family 25 member 38a)
- chd7 (chromodomain helicase DNA binding protein 7)
- hbba1 (hemoglobin, beta adult 1)
- clpxa (caseinolytic mitochondrial matrix peptidase chaperone subunit Xa)
- hemgn (hemogen)
- cul4a (cullin 4A)
- hdac9b (histone deacetylase 9b)
- slc25a38b (solute carrier family 25 member 38b)
- epas1a (endothelial PAS domain protein 1a)
- slc48a1b (solute carrier family 48 member 1b)
- gata2a (GATA binding protein 2a)
- egln1a (egl-9 family hypoxia inducible factor 1a)
- smarca1 (SNF2 related chromatin remodeling ATPase 1)
- klf1 (KLF transcription factor 1)
- tal1 (T-cell acute lymphocytic leukemia 1)
- sec23b (SEC23 homolog B, coat complex II component)
- adnp2a (ADNP homeobox 2a)
- hbae5 (hemoglobin, alpha embryonic 5)
- sfxn4 (sideroflexin 4)
- hmgcs1 (3-hydroxy-3-methylglutaryl-CoA synthase 1 (soluble))
- cicb (capicua transcriptional repressor b)
- adnpa (activity dependent neuroprotector homeobox a)
- ago2 (argonaute RISC catalytic component 2)
- epob (erythropoietin b)
- arhgef12b (Rho guanine nucleotide exchange factor 12b)
- klf3 (KLF transcription factor 3)
- nemp1 (nuclear envelope integral membrane protein 1)
- tet2 (tet methylcytosine dioxygenase 2)
